GS1-179L18.1
Homo sapiens, miEAA, NPInter mature

microRNAs (11):
hsa-miR-103a-2-5p hsa-miR-497-3p hsa-miR-190b-5p hsa-miR-503-3p hsa-miR-195-3p hsa-miR-16-1-3p hsa-miR-495-3p hsa-miR-15b-5p hsa-miR-5688 hsa-miR-190a-5p hsa-miR-424-5p
